GO term: atrial cardiac muscle cell action potential
Species: Sus scrofa
Database: Gene Ontology annotations
Description: An action potential that occurs in an atrial cardiac muscle cell.
Identifier: GO:0086014
Parent terms: is a cardiac muscle cell action potential involved in contraction; part of atrial cardiac muscle cell to AV node cell signaling
Child terms with annotated genes: membrane depolarization during atrial cardiac muscle cell action potential (1); membrane repolarization during atrial cardiac muscle cell action potential (2)
Aspect: biological process
Evidence codes: IEA electronic annotation

Genes annotated directly: involved in, IEA (4):
KCNQ1, SCN3B, KCNE5, ANK2

Further genes annotated to more specific terms (2):
CACNA1C, KCNJ5
